Organism: Homo sapiens
Source: miEAA, NPInter precursor

microRNAs (1):
- hsa-mir-421

microRNA set: AC007620.3
